Organism: Homo sapiens
Source: Gene Ontology annotations
Aspect: biological process
Evidence codes: IDA direct assay

Genes annotated directly (1):
- PARP9 (poly(ADP-ribose) polymerase family member 9): involved in, IDA PMID:16809771

Further genes annotated to more specific terms (12):
- PPARG (peroxisome proliferator activated receptor gamma)
- ARG1 (arginase 1)
- PTPN2 (protein tyrosine phosphatase non-receptor type 2)
- CDC37 (cell division cycle 37, HSP90 cochaperone)
- NR1H3 (nuclear receptor subfamily 1 group H member 3)
- NLRC5 (NLR family CARD domain containing 5)
- NR1H2 (nuclear receptor subfamily 1 group H member 2)
- TXK (TXK tyrosine kinase)
- IRGM (immunity related GTPase M)
- DNAJA3 (DnaJ heat shock protein family (Hsp40) member A3)
- PARP14 (poly(ADP-ribose) polymerase family member 14)
- OTOP1 (otopetrin 1)

GO term: regulation of response to type II interferon
Any process that modulates the rate, frequency or extent of a response to type II interferon (interferon-gamma). Response to interferon gamma is a change in state or activity of a cell or an organism (in terms of movement, secretion, enzyme production, gene expression, etc.) as a result of an interferon-gamma stimulus.
Identifier: GO:0060330
Synonyms: regulation of response to immune interferon; regulation of response to type II IFN
Parent terms: is a regulation of innate immune response; is a regulation of response to cytokine stimulus
Regulates: regulates response to type II interferon
Child terms with annotated genes: negative regulation of response to type II interferon (8); positive regulation of response to type II interferon (4); regulation of type II interferon-mediated signaling pathway (13)
